Relations of Homo sapiens MOSPD3 in MSigDB transcription factor motif sets, through Pathway Commons

MOSPD3 has its expression controlled by ELK1; SP1.